Subependymal nodules
Homo sapiens, Human Phenotype Ontology gene annotations

Small nodular masses which originate in the subependymal region of the lateral ventricles and protrude into the ventricular cavity. They may represent subependymal hamartomas of tuberous sclerosis.

Identifier: HP:0009716
Parent terms: is a Abnormal cerebral ventricle morphology; is a Cerebral hamartoma

Genes with this phenotype in their diseases (6):
- GABRA1 (gamma-aminobutyric acid type A receptor subunit alpha1): developmental and epileptic encephalopathy, 19 (OMIM:615744, 1/1)
- GCDH (glutaryl-CoA dehydrogenase): Glutaryl-CoA dehydrogenase deficiency (ORPHA:25, frequent)
- IFNG (interferon gamma): tuberous sclerosis 2 (OMIM:613254, 133/143); Tuberous sclerosis complex (ORPHA:805, very frequent)
- NOTCH3 (notch receptor 3): autosomal recessive cerebral arteriopathy with subcortical infarcts and leukoencephalopathy 1 (OMIM:621295, 4/4)
- TSC1 (TSC complex subunit 1): Tuberous sclerosis complex (ORPHA:805, very frequent); tuberous sclerosis 1 (OMIM:191100, 1/5)
- TSC2 (TSC complex subunit 2): tuberous sclerosis 2 (OMIM:613254, 133/143); Tuberous sclerosis complex (ORPHA:805, very frequent)
